Organism: Danio rerio
Source: Alliance of Genome Resources disease annotations
Evidence codes: IEA electronic annotation

Associated genes (2):
- chst3a (carbohydrate sulfotransferase 3a): implicated via orthology, IEA based on CHST3 (Hsa)
- chst3b (carbohydrate sulfotransferase 3b): implicated via orthology, IEA based on CHST3 (Hsa)

Disease: spondyloepiphyseal dysplasia with congenital joint dislocations
A spondyloepiphyseal dysplasia that is characterized by short stature of prenatal onset, joint dislocations (knees, hips, radial heads), club feet, and limitation of range of motion that can involve all large joints.
Identifier: DOID:0050813
Synonyms: CDMD; chondrodysplasia with multiple dislocations; CHST3-RELATED DISORDER; CHST3-related skeletal dysplasia; HSD; humero-spinal dysostosis
Parent terms: is a physical disorder; is a spondyloepiphyseal dysplasia
